TBK1
Homo sapiens, miEAA, miRTarBase mature

microRNAs (18):
hsa-let-7f-2-3p, hsa-miR-1185-1-3p, hsa-miR-1185-2-3p, hsa-miR-186-5p, hsa-miR-200b-3p, hsa-miR-200c-3p, hsa-miR-203a-3p, hsa-miR-219a-2-3p, hsa-miR-219b-3p, hsa-miR-221-3p, hsa-miR-3133, hsa-miR-3671, hsa-miR-3674, hsa-miR-429, hsa-miR-452-5p, hsa-miR-4680-3p, hsa-miR-4724-5p, hsa-miR-6792-5p
